chronic myeloid leukemia
Mus musculus, Alliance of Genome Resources disease annotations

A myeloid leukemia that is characterized by over production of white blood cells.

Identifier: DOID:8552
Synonyms: chronic granulocytic leukaemia; chronic granulocytic leukemia; chronic granulocytic leukemias; chronic myelocytic leukemia; chronic myelocytic leukemias; chronic myelogenous leukaemia
Parent terms: is a myeloid neoplasm; is a myeloid leukemia
Child terms with annotated genes: familial chronic myelocytic leukemia-like syndrome (1)
Evidence codes: IEA electronic annotation; TAS traceable author statement

Associated genes (72):
- Abcb1a (ATP-binding cassette, sub-family B member 1A): implicated via orthology, IEA based on ABCB1 (Hsa)
- Abcb1b (ATP-binding cassette, sub-family B member 1B): implicated via orthology, IEA based on ABCB1 (Hsa)
- Abcc2 (ATP-binding cassette, sub-family C member 2): implicated via orthology, IEA based on ABCC2 (Hsa)
- Abcg2 (ATP binding cassette subfamily G member 2 (Junior blood group)): implicated via orthology, IEA based on ABCG2 (Hsa)
- Abcg3 (ATP binding cassette subfamily G member 3): implicated via orthology, IEA based on ABCG2 (Hsa)
- Abl1 (Abl proto-oncogene 1, non-receptor tyrosine kinase): implicated via orthology, IEA based on ABL1 (Hsa) | marker via orthology, IEA based on ABL1 (Hsa)
- Ace (angiotensin I converting enzyme): marker via orthology, IEA based on ACE (Hsa)
- Agt (angiotensinogen): marker via orthology, IEA based on AGT (Hsa)
- Akt1 (Akt serine/threonine kinase 1): implicated via orthology, IEA based on AKT1 (Hsa)
- Bcl2l1 (BCL2-like 1): implicated via orthology, IEA based on BCL2L1 (Hsa)
- Bcr (BCR activator of RhoGEF and GTPase): implicated via orthology, IEA based on BCR (Hsa)
- Casp6 (caspase 6): marker via orthology, IEA based on CASP6 (Hsa)
- Cd36 (CD36 molecule): marker via orthology, IEA based on CD36 (Hsa)
- Cd40 (CD40 antigen): marker via orthology, IEA based on CD40 (Hsa)
- Cdkn1b (cyclin dependent kinase inhibitor 1B): marker via orthology, IEA based on CDKN1B (Hsa)
- Cdkn2a (cyclin dependent kinase inhibitor 2A): marker via orthology, IEA based on CDKN2A (Hsa)
- Cdkn2b (cyclin dependent kinase inhibitor 2B): marker via orthology, IEA based on CDKN2A (Hsa)
- Chordc1 (cysteine and histidine rich domain containing 1): implicated, TAS (Chordc1<tm1Mbra>) PMID:25678499
- Crkl (Crk like proto-oncogene, adaptor protein): implicated via orthology, IEA based on CRKL (Hsa)
- Cyp1a1 (cytochrome P450, family 1, subfamily a, polypeptide 1): implicated via orthology, IEA based on CYP1A1 (Hsa)
- Cyp3a11 (cytochrome P450, family 3, subfamily a, polypeptide 11): implicated via orthology, IEA based on CYP3A5 (Hsa)
- Cyp3a13 (cytochrome P450, family 3, subfamily a, polypeptide 13): implicated via orthology, IEA based on CYP3A5 (Hsa)
- Cyp3a16 (cytochrome P450, family 3, subfamily a, polypeptide 16): implicated via orthology, IEA based on CYP3A5 (Hsa)
- Cyp3a25 (cytochrome P450, family 3, subfamily a, polypeptide 25): implicated via orthology, IEA based on CYP3A5 (Hsa)
- Cyp3a41a (cytochrome P450, family 3, subfamily a, polypeptide 41A): implicated via orthology, IEA based on CYP3A5 (Hsa)
- Cyp3a41b (cytochrome P450, family 3, subfamily a, polypeptide 41B): implicated via orthology, IEA based on CYP3A5 (Hsa)
- Cyp3a44 (cytochrome P450, family 3, subfamily a, polypeptide 44): implicated via orthology, IEA based on CYP3A5 (Hsa)
- Cyp3a59 (cytochrome P450, family 3, subfamily a, polypeptide 59): implicated via orthology, IEA based on CYP3A5 (Hsa)
- Dnmt1 (DNA methyltransferase 1): marker via orthology, IEA based on DNMT1 (Hsa)
- Dnmt3a (DNA methyltransferase 3A): marker via orthology, IEA based on DNMT3A (Hsa)
- Dnmt3b (DNA methyltransferase 3B): marker via orthology, IEA based on DNMT3B (Hsa)
- E2f1 (E2F transcription factor 1): marker via orthology, IEA based on E2F1 (Hsa)
- Ercc1 (excision repair cross-complementing rodent repair deficiency, complementation group 1): implicated via orthology, IEA based on ERCC1 (Hsa)
- Ercc2 (excision repair cross-complementing rodent repair deficiency, complementation group 2): implicated via orthology, IEA based on ERCC2 (Hsa)
- Ezh2 (enhancer of zeste 2 polycomb repressive complex 2 subunit): marker via orthology, IEA based on EZH2 (Hsa)
- Fas (Fas cell surface death receptor): implicated via orthology, IEA based on FAS (Hsa)
- Fasl (Fas ligand): implicated via orthology, IEA based on FASLG (Hsa)
- Fcgr2b (Fc receptor, IgG, low affinity IIb): marker via orthology, IEA based on FCGR2A (Hsa)
- Fcgr3 (Fc receptor, IgG, low affinity III): marker via orthology, IEA based on FCGR2A (Hsa)
- Fgfr3 (fibroblast growth factor receptor 3): marker via orthology, IEA based on FGFR3 (Hsa)
- Gab2 (growth factor receptor bound protein 2-associated protein 2): marker via orthology, IEA based on GAB2 (Hsa)
- Gfi1 (growth factor independent 1 transcription repressor): marker via orthology, IEA based on GFI1 (Hsa)
- Gfi1b (growth factor independent 1B): marker via orthology, IEA based on GFI1B (Hsa)
- Gpx1 (glutathione peroxidase 1): implicated via orthology, IEA based on GPX1 (Hsa)
- H2-Aa (histocompatibility 2, class II antigen A, alpha): implicated via orthology, IEA based on HLA-DQA1 (Hsa)
- H2-Ab1 (histocompatibility 2, class II antigen A, beta 1): implicated via orthology, IEA based on HLA-DQB1 (Hsa)
- Hes1 (hes family bHLH transcription factor 1): implicated via orthology, IEA based on Hes1 (Rno)
- Hmox1 (heme oxygenase 1): marker via orthology, IEA based on HMOX1 (Hsa)
- Il10 (interleukin 10): implicated via orthology, IEA based on IL10 (Hsa)
- Il1b (interleukin 1 beta): marker via orthology, IEA based on IL1B (Hsa)
- Il1rn (interleukin 1 receptor antagonist): marker via orthology, IEA based on IL1RN (Hsa)
- Mdm2 (MDM2 proto-oncogene): implicated via orthology, IEA based on MDM2 (Hsa)
- Meis1 (Meis homeobox 1): implicated via orthology, IEA based on CUP9 (Sce)
- Meis2 (Meis homeobox 2): implicated via orthology, IEA based on CUP9 (Sce)
- Meis3 (Meis homeobox 3): implicated via orthology, IEA based on CUP9 (Sce)
- Mir150 (microRNA 150): marker via orthology, IEA based on MIR150 (Hsa)
- Mthfr (methylenetetrahydrofolate reductase): implicated via orthology, IEA based on MTHFR (Hsa)
- Ncstn (nicastrin): implicated, TAS (Ncstn<tm1.1Akli>) PMID:21562564
- Nqo1 (NAD(P)H dehydrogenase, quinone 1): implicated via orthology, IEA based on NQO1 (Hsa)
- Pecam1 (platelet/endothelial cell adhesion molecule 1): marker via orthology, IEA based on PECAM1 (Hsa)
- Pramel13 (PRAME like 13): marker via orthology, IEA based on PRAME (Hsa)
- Sh2b3 (SH2B adaptor protein 3): implicated, TAS (Sh2b3<tm1Paw>) PMID:20458146
- Sipa1 (signal-induced proliferation associated gene 1): implicated, TAS (Sipa1<tm1Nm>) PMID:12892713
- Smad4 (SMAD family member 4): marker via orthology, IEA based on SMAD4 (Hsa)
- Srsf1 (serine and arginine-rich splicing factor 1): marker via orthology, IEA based on SRSF1 (Hsa)
- Stat5a (signal transducer and activator of transcription 5A): marker via orthology, IEA based on STAT5A (Hsa)
- Tcn2 (transcobalamin 2): marker via orthology, IEA based on TCN2 (Hsa)
- Tert (telomerase reverse transcriptase): marker via orthology, IEA based on TERT (Hsa)
- Tgfb1 (transforming growth factor, beta 1): marker via orthology, IEA based on TGFB1 (Hsa)
- Usp15 (ubiquitin specific peptidase 15): marker via orthology, IEA based on USP15 (Hsa)
- Vegfa (vascular endothelial growth factor A): implicated via orthology, IEA based on VEGFA (Hsa)
- Xrcc1 (X-ray repair complementing 1): implicated via orthology, IEA based on XRCC1 (Hsa)

Further genes annotated to more specific terms (1):
- Irf8 (interferon regulatory factor 8)
